# cell migration in hindbrain

Organism: Gallus gallus
Source: Gene Ontology annotations
Aspect: biological process
Evidence codes: IEA electronic annotation

The orderly movement of a cell that will reside in the hindbrain.

Genes annotated directly (1):
- LOC107049953 (semaphorin-4C-like): involved in, IEA

Further genes annotated to more specific terms (4):
- ARL13B (ADP ribosylation factor like GTPase 13B)
- CEND1 (cell cycle exit and neuronal differentiation 1)
- NRP1 (neuropilin 1)
- TTBK2 (tau tubulin kinase 2)

Identifier: GO:0021535
Parent terms: is a cell migration; part of hindbrain development
Child terms with annotated genes: hindbrain radial glia guided cell migration (2); hindbrain tangential cell migration (1); rhombomere cell migration (1)
